Organism: Macaca mulatta
Source: Gene Ontology annotations
Aspect: cellular component
Evidence codes: IBA biological aspect of ancestor; IEA electronic annotation

Genes annotated directly (1):
- PSMB1: part of, IBA; IEA

Genes annotated directly: part of, IEA (19):
PSMB7, LOC699631, PSMB5, PSMA8, PSMB6, PSMA1, PSMA6, PSMB10, PSMA3, PSMA2, PSMA5, PSMB3, PSMB2, PSMA7, PSMA4, PSMB4, PSMB8, PSMB11, PSMB9

GO term: proteasome core complex
A multisubunit barrel shaped endoprotease complex, which is the core of the proteasome complex.
Identifier: GO:0005839
Synonyms: macropain
Parent terms: is a intracellular protein-containing complex; is a catalytic complex; part of proteasome complex
Child terms with annotated genes: proteasome core complex, alpha-subunit complex (9); proteasome core complex, beta-subunit complex (9)
